# postsynaptic neurotransmitter receptor diffusion trapping

Organism: Homo sapiens
Source: SynGO expert annotations, shown on human orthologs

Genes annotated directly (3):
- SHISA6 (shisa family member 6): (Cultured neurons, Over-expression, Antibody, Microscopy, FRET) PMID 26931375
- SLC12A5 (solute carrier family 12 member 5): (Cultured neurons, RNAi / shRNA, Confocal) PMID 21878564
- CACNG2 (calcium voltage-gated channel auxiliary subunit gamma 2): (Cultured neurons, Over-expression, Wide-field fluorescence, Whole-cell patch clamp) PMID 17329211

Further genes annotated to more specific terms (5):
MMP9, RDX, ITGB3, ITGB1, ZDHHC2

Identifier: GO:0098970
Parent terms: under regulation of postsynaptic membrane neurotransmitter receptor levels
Child terms with annotated genes: regulation of postsynaptic neurotransmitter receptor diffusion trapping (5)
